Set: GOBP_MEIOTIC_SISTER_CHROMATID_COHESION
Species: Mus musculus
Database: MSigDB 2026.2.Mm, GO biological process
Description: meiotic sister chromatid cohesion
Exact source: GO:0051177

Members (16):
Bub1, Bub1b, Gtf2b, Hormad1, Hormad2, Meikin, Ppp2r1a, Ppp2r1b, Ppp2r5c, Rad51c, Rec8, Sgo1, Sgo2a, Sgo2b, Stag3, Sycp3
